GOBP_POSITIVE_REGULATION_OF_ENDOPEPTIDASE_ACTIVITY
Homo sapiens, MSigDB 2026.2.Hs, GO biological process

positive regulation of endopeptidase activity

Exact source: GO:0010950

Members (6):
PSENEN, CR1, SEMG1, PRELID1, VSIR, SEMG2
